response to hydrostatic pressure
Homo sapiens, Harmonizome dataset GO Biological Process Annotations 2015

Any process that results in a change in state or activity of a cell or an organism (in terms of movement, secretion, enzyme production, gene expression, etc.) as a result of a hydrostatic pressure stimulus. Hydrostatic pressure is the force acting on an object in a system where the fluid is at rest (as opposed to moving). The weight of the fluid above the object creates pressure on it. (Gene Ontology, GO_0051599)

Link: http://amigo.geneontology.org/amigo/term/GO:0051599
Set type: biological process

Genes (7):
ATP2B4, COL18A1, KRT8, NTRK1, PKD2, SNCG, WNT10B
